Organism: Homo sapiens
Source: Harmonizome dataset TargetScan Predicted Conserved microRNA Targets
Set type: microRNA
Association: target gene-microRNA associations predicted using conserved miRNA seed sequences
Measurement: association by computational motif search

Genes (643):
WNT16, LAPTM4A, JAKMIP2, EIF5, SUN2, PPP2R3C, LCOR, ATF7, ZFPM2, NPAS3, PCGF2, C2CD5, GABRG2, PPP6R2, HACD2, OTUD4, DYRK2, SLC26A7, PDCD10, EVA1A, MBOAT1, MYH9, TDG, VAV3, THSD7A,
AGFG1, ENSA, AJUBA, OLFM1, ARMC1, ZNF654, FEZF1, CACNA2D1, PPP4R3B, TRIAP1, BCLAF3, NEDD9, RBAK, NF1, PDE8B, CHD1, HACD3, ANO3, GIT2, NRP2, TMEM47, UPF2, MED26, ZBTB10, ZNRF2,
RAI14, ATL2, TSHZ2, DICER1, RCAN1, MYNN, GPR12, TBKBP1, SDCBP, RAB11FIP2, SH3BP4, GPC6, LONRF3, ADCYAP1, SLC12A6, SHC3, GALNT13, RNF38, KDM7A, NDEL1, PHYHIPL, SNX3, PPIP5K2, ATP1B2, PLEKHF2,
ANK1, SPATS2L, FOXP1, SH3BP5, DDX18, CDK12, HERC2, MARCHF3, SGMS2, GATAD2A, DCBLD2, CDK8, CUL4A, CDK14, TPD52, HSDL1, CPEB3, HIC2, DLX6, MBNL2, FERMT2, SEPTIN6, DUS1L, PRRT2, FLOT2,
NPAS2, POGLUT1, FUCA2, ACVR2B, TGM3, SMARCE1, NUP50, ZNF711, TWF1, N4BP1, SYT6, MEF2D, NDRG4, RS1, SRGAP1, SNRK, KIF5A, TGFBR2, NFIA, ITSN1, LRP2, TLE4, DISC1, DLG5, ARMC8,
RBM24, ST13, FAM117B, ZBTB34, AQP11, PRKCE, VPS4A, UMOD, CLOCK, YWHAH, SLC20A2, ATP13A3, WASHC4, GPCPD1, SYDE2, SCAMP5, CAB39, KIF23, FBXO10, CEP85L, KIF21A, SCML4, SATB2, UBE4A, HPSE2,
ASH1L, COBLL1, PCGF5, GOPC, PDIK1L, SYT10, RAB1B, SALL4, ARIH2, HELZ, KIF5C, SUSD6, GABRB1, HMGA1, FAM217B, ZNF566, VCL, ELK4, ALAD, NOVA1, NSG1, PAG1, C12orf76, ZNF652, NOTCH2,
ST3GAL2, PLA2G2F, BCL11A, PHKA1, SLC35G1, USF3, CLIP1, PPP6C, MFN2, SNCG, ETNK1, CAPZA2, SLC9A8, IRF2BP2, IGSF3, FASN, FGF2, ZC3H7B, USP42, SCN2A, CORO2B, TMEM260, ZBTB39, AGO1, SLC2A3,
DESI1, TSPAN5, MAP3K21, PDE3B, ARL8A, WNT3A, TGFBR3, CACNA1E, DYNC1LI2, PTH, EPHA3, ANKRD52, ACTR2, LOC728392, CHD6, CSNK1G2, SYNDIG1, SH2D2A, SH3GL2, PDK4, CD207, CELSR2, PCDH17, ARNT, FAT4,
YTHDC1, RNF125, SETD1B, UGGT1, ST8SIA3, BDNF, LRP1B, PNISR, ZMYM2, ESR1, VCAN, AKAP12, TM7SF3, STAG1, FAM81A, AMOT, ESRRA, SBDS, SALL1, NAV2, ZHX3, AXIN2, CASK, ABHD2, VAMP4,
OSCP1, CLCN5, RPGRIP1L, RSPO3, MTMR3, SVEP1, GNS, FBXW7, DLL1, FSTL4, LATS2, GATAD2B, ASPNAT, MIGA1, PLCB1, GGA3, RAP2C, RNF157, MN1, MBNL1, VAMP1, WNK1, CHIC1, MTUS2, UBE2J1,
UBL3, ZCCHC2, GLUD1, RPS6KA3, NKTR, DLG4, SINHCAF, RGS4, TJP1, SPIN1, SIPA1L2, SIX4, CCSER1, GPATCH8, UBR3, GALNT7, KPNA3, EBF1, WWP1, PAFAH1B2, SCAF11, OSBPL6, NOS1, ADAMTSL3, TMEM184B,
CDK6, STYX, VEGFD, SCN1A, MYB, COPS2, ICE1, BTLA, ANKIB1, EIF4B, HTR4, FAF2, RNMT, UBE2Q1, PDS5A, AGO4, CHST11, CDC23, PHF20, PIK3R1, CARM1, ACTG1, HAPSTR1, MCFD2, EFNB2,
PITPNA, TNS3, ADGRB3, CCDC178, SPRY1, EIF4EBP2, CTNND1, CELF2, RORA, SLC35B2, SLC35A3, SUZ12, RAB40B, FGF7, AKAP13, CCNYL1, IRS2, CREB5, RFWD3, WASF3, CXorf38, UBE2O, VCF1, ITGA2, PAQR9,
KLF4, ZNRF3, FZD4, G3BP2, DCAF5, SLC5A3, MAP4, KPNA4, HOXD10, BCL2L13, TRABD2B, EN2, FOXJ3, EDA, PRKG1, EIF1AX, ANK3, RASSF5, EOMES, FOXJ2, FRMD4A, CCSER2, KCNH1, SLC1A2, ABCF1,
VAMP8, KATNBL1, CDC27, SLC71A2, BAZ2A, TRIM26, ZNF449, DKK1, PIEZO1, NMT2, RFX7, POLDIP2, IHH, GNAI3, DPYSL3, WNT4, DCP1A, ERLIN1, YAF2, SNX30, RUNX1T1, ZBTB8A, CNTNAP1, CHD2, MAF1,
MGST2, ATXN7L1, HIGD1A, ARHGAP5, PWWP2B, UBE2R2, FCHSD1, TMEM35A, CD69, FGF18, APBA1, ADGRA2, TNFAIP3, SNX13, FAM110C, DCUN1D4, GNPNAT1, GK, CNNM2, SYNRG, SPTBN4, RASSF8, TMEM248, HNRNPA2B1, GREM2,
HUWE1, BCKDK, GALC, P3H2, RIMS3, STRIP1, ENTREP3, CDV3, SLN, FNBP1L, CC2D1B, DCLK1, MYBL1, STRN, NR2C2, AK2, UQCC1, PHF5A, OGT, NSD2, SOX6, PLEKHA1, THY1, CCNJ, BAZ2B,
PER3, UNC80, MXD4, ZKSCAN1, CDK5R1, SOS1, LRRC8D, PRR14L, NRIP1, ST8SIA4, TENT4B, CD164L2, SOCS7, MAP3K3, KCNC4, HOXC10, MTMR4, FRYL, JAK1, JOSD1, LRRC55, SLAIN2, PAIP2B, PLAG1, MMP24,
CAMKV, GTPBP2, NUDT8, FRK, SLITRK1, CAMKK1, ZNF687, SLC68A1, SBNO1, PSMF1, DCUN1D5, FAM168B, KCND1, GRIA4, SYT2, SH3BP5L, ADAMTSL2, SLITRK3, KPNA1, AMMECR1, PRP4K, HCFC1, ENTPD7, SMCHD1, KRTAP4-4,
UBE2W, APPL1, SPSB4, PURB, TNRC6B, EML4, CCNE1, CCDC6, ZYX, TMEM121B, NR1D2, BLMH, ABL2, BTRC, VCP, TRIM9, RDH10, REST, KIF3B, TGIF2, PALM2AKAP2, ANKFY1, ANKRD44, NUFIP2, PPP3R1,
TMEM250, DENND1B, TMEM25, TLK1, SOWAHC, DCAF10, BSDC1, PHC1, TNPO1, RASL12, SNX18, MAML1, USP47, CRELD1, NOL4L, NAA15, DCUN1D3, DNAJC3, AP3M1, NUAK1, ADD1, PRMT8, PPM1E, CCDC50, PRKAB2,
PIANP, KCMF1, LUZP1, FBXL20, CYRIA, SEMA6A, CAMK2G, EPM2AIP1, DUSP15, RC3H1, SIK2, CCDC85C, NREP, FEM1C, HLF, ZC3H12C, HTT, PPP2R5C, SARM1, SSH2, FAM219A, NFIB, UHMK1, MAPKBP1, CGGBP1,
SLC8A2, CACNA1C, BACH2, RIF1, MGA, TFCP2L1, MBNL3, ARHGAP32, CHRM1, NECTIN1, ELAVL3, LRP1, PCARE, SPRY3, AFF4, HYCC2, TULP4, PDE4D, MFAP3, SLC2A13, PI4KB, BTG2, ETV6, KLHL18, IKZF4,
KMT2D, CNOT6L, MTF1, KIAA0232, VOPP1, MAPK1IP1L, THRB, EXOC5, TARDBP, TRAF3, TOB2, ATXN1L, MIB1, CALU, C6orf120, INO80D, PRTG, PTPN14, UBFD1, SPAG9, CREBRF, FURIN, PELI2, CLSPN, RNF24,
NAV1, HIPK2, SCAI, BCL2L2, KHNYN, ZDHHC3, IPO9, TSPAN9, RAB11FIP4, LIN28A, RTKN2, KY, PEG10, SEC22C, ZC3H12B, RIMKLB, FBXL18, TBL1XR1

Gene list: hsa-miR-107
Link: http://www.targetscan.org/cgi-bin/targetscan/vert_70/targetscan.cgi?mirg=hsa-miR-107
